Organism: Homo sapiens
Source: Harmonizome dataset GO Biological Process Annotations 2025
Set type: biological process
Association: gene-biological process associations from curated gene annotations
Measurement: association by literature curation

Genes (7):
- NLGN2 (neuroligin 2)
- NRXN1 (neurexin 1)
- NRXN2 (neurexin 2)
- PTEN (phosphatase and tensin homolog)
- RELN (reelin)
- SHANK3 (SH3 and multiple ankyrin repeat domains 3)
- ZDHHC12 (zDHHC palmitoyltransferase 12)

Gene list: postsynaptic density assembly
The aggregation, arrangement and bonding together of a set of components to form a postsynaptic density, a region that lies adjacent to the cytoplasmic face of the postsynaptic membrane at excitatory synapse. (Gene Ontology, GO_0097107)
Link: http://amigo.geneontology.org/amigo/term/GO:0097107
